MEIS3 (Meis homeobox 3)
Homo sapiens, ChEA3 tissue library, adipose

Content: genes co-expressed with the factor in samples of this tissue

Co-expressed genes (300):
FKBP10, CERCAM, PTK7, RAB34, KIF3C, P3H1, TRPV4, SPOCK1, MRC2, P3H3, B3GNT9, FHL3, PDIA5, P3H4, TLCD3A, CNN2, CLEC11A, P4HA2, PYCR1, MFAP2, SCARF2, TMED3, CCDC74A, COL5A1, HAGHL,
EMILIN1, FN1, CHPF2, MINAR1, GPX8, GRIN2D, CPLANE2, PCOLCE, SERPINH1, GPSM1, IGF2BP2, PLIN3, ALPK2, KCTD17, CREB3L1, CCDC136, DDOST, RPL29P19, DDAH1, TSPAN5, GARS1, COL3A1, VASN, MARVELD1, NUDT11,
JAM3, BASP1, MTHFD2, CBS, NT5DC2, COL1A2, RECK, PLOD1, P4HB, TRAM2, QSOX1, SEC24D, PLOD3, CALU, ADAMTS2, PTTG1IP, CCDC8, BAX, RCN3, EXT2, ERCC2, ANKRD34A, SLC35B2, TMEM240, CHST14,
PRAF2, NCS1, ZNF668, LOXL1, HIF1A, TGFB1I1, ZNF497, NRSN2, IKBIP, TPM2, VDR, CKAP4, SPATC1L, POFUT2, LOX, POGLUT2, LAYN, TPM4, LRRC42, SLC2A10, OSTC, NXN, MMP14, SOX12, MFGE8,
TMEM263, PPIB, FEZ1, TCEAL3, PTX3, SUGCT, SMPD1, SCRN1, PHETA2, SHMT2, HS6ST1, TRNP1, LRRC8E, DZIP1, TRAF7, GALNT10, CCDC74B, EVA1B, CTB-50L17.10, MYDGF, SEC61A1, KDM5B, RPS6KA2, VSTM2L, SH3GL1,
SLC6A9, ZNF408, PCDHGB5, PODNL1, ALDH18A1, ELOVL4, WASF1, PRR16, ULBP1, FAP, FKRP, PRKCA, NIPSNAP1, MGAT4B, CLSTN1, HHIPL1, POPDC3, ARSJ, PPIC, SNAI2, PRKD1, IFI27L2, ZNF425, PDLIM7, HCN2,
SLC9D1, EFEMP2, SLC39A13, HEPH, BRSK1, PDLIM2, EPS8L2, VKORC1, P4HA1, C9orf50, DEPDC7, MTHFD1L, CCDC102A, LRP10, SORCS2, NAT14, ARMCX2, GPR176, CBARP, TMEM119, CNTNAP1, RP11-196G11.1, FNDC10, IRAK1, COL5A2,
BEND6, PDLIM4, NCDN, WIPI1, RAI14, ALDH1L2, RAB23, TAX1BP3, CPNE7, ITGBL1, STT3A, UBE2Z, CANT1, MAGED1, TPST1, TPBG, PCDHGB4, CLIP3, PCDHGA11, GOLM1, MARS1, MAN1B1, GGN, PTGS1, REXO2,
KCTD5, ATP8B2, CDC42EP5, BAG2, DOK4, RTN2, POLR3D, THY1, COL1A1, SH3BP4, LPAR1, RAB11FIP5, MTX1LP, CDH11, MYOF, FBLIM1, SMYD3, MBOAT7, TWSG1, CD276, YARS1, IER5L, SPRN, C12orf75, TENT5B,
GLI2, GALNT2, SLC38A4, NAB2, ULBP2, ARSB, RRBP1, CHD3, AP2A1, TMEM171, FSCN1, TCEAL9, GCNT1, MORF4L2, CBX8, PRKCSH, ERBB2, RPS2, OLFML3, TXNDC5, NIBAN2, DBN1, TOR1A, EHD3, KDELR2,
SAP30, COL6A1, ADM2, AP1S1, TM9SF4, MBOAT2, CARM1, KCNK2, CDR2L, UCK2, FAM131B, PCDHGA12, MARK4, CTHRC1, DAPK3, ROR2, RABEP2, GPX7, SRC, EVC2, COL6A2, GPR161, ELK1, TXLNA, SYDE1,
NNMT, ZFP69B, FKBP7, LRP12, TUSC3, ADAMTS7, ITM2C, FLNC, YIF1B, RABAC1, P4HA3, ZSWIM4, ADAM9, IL36R, TBL2, LIMK1, SLC45A1, EVC, ARFGAP1, CACNB3, MAP2K2, SLC35A2, SLC12A8, CCNE1, FKBP11
